microRNA set: NAD+ ADP-ribosyltransferase activity (GO:0003950)
Species: Mus musculus
Database: miEAA, GO Annotations indirect mature

microRNAs (23):
mmu-miR-139-5p, mmu-miR-7a-5p, mmu-miR-339-5p, mmu-miR-340-5p, mmu-miR-590-3p, mmu-miR-9-5p, mmu-miR-297a-5p, mmu-miR-10b-5p, mmu-miR-24-3p, mmu-miR-17-5p, mmu-miR-3082-5p, mmu-miR-706, mmu-miR-181a-5p, mmu-miR-10a-5p, mmu-miR-129-5p, mmu-miR-149-5p, mmu-miR-124-3p, mmu-miR-15a-5p, mmu-miR-3075-5p, mmu-miR-709, mmu-miR-19b-3p, mmu-miR-7b-5p, mmu-miR-26a-5p
